# critical COVID-19

Organism: Caenorhabditis elegans
Source: Alliance of Genome Resources disease annotations
Evidence codes: IEA electronic annotation

A COVID-19 that is characterized by the criteria for acute respiratory distress syndrome (ARDS), sepsis, septic shock, or other conditions that would normally require the provision of life sustaining therapies such as mechanical ventilation (invasive or non-invasive) or vasopressor therapy.

Associated genes (1):
- B0205.4 (L-Fucosyltransferase): implicated via orthology, IEA based on FUT2 (Hsa)

Identifier: DOID:0081012
Synonyms: critical COVID19; critical SARS-CoV-2 infection
Parent terms: is a COVID-19
